# WAY-627654

Organism: Homo sapiens
Source: Probes & Drugs

Targets (4):
- MAPT (microtubule associated protein tau): biochemical pActivity 4.35
- FTL (ferritin light chain): biochemical pActivity 4.55
- KDM4E (lysine demethylase 4E): biochemical pActivity 4.5
- HTT (huntingtin): biochemical pActivity 6.25
